# agammaglobulinemia 8A

Organism: Drosophila melanogaster
Source: Alliance of Genome Resources disease annotations
Evidence codes: IEA electronic annotation

An agammaglobulinemia that has material basis in heterozygous dominant-negative mutation in the TCF3 gene on chromosome 19p13.

Associated genes (1):
- da (daughterless): implicated via orthology, IEA based on TCF3 (Hsa)

Identifier: DOID:0081140
Synonyms: agammaglobulinemia 8A, autosomal dominant; agammaglobulinemia 8, autosomal dominant; agammaglobulinemia, autosomal dominant, due to TCF3 defect; AGM8A
Parent terms: is a autosomal dominant disease; is a Agammaglobulinemia 8
